Glutaric Aciduria Type I
Mus musculus, SMPDB, Enrichment Map gene sets

Identifier: SMP0000185
Note: members projected from human orthologs

Genes (14):
- Acaa2 (acetyl-CoA acyltransferase 2)
- Acadl (acyl-Coenzyme A dehydrogenase, long-chain)
- Acadm (acyl-Coenzyme A dehydrogenase, medium chain)
- Acads (acyl-Coenzyme A dehydrogenase, short chain)
- Acadsb (acyl-Coenzyme A dehydrogenase, short/branched chain)
- Acadvl (acyl-Coenzyme A dehydrogenase, very long chain)
- Acat1 (acetyl-Coenzyme A acetyltransferase 1)
- Acsl1 (acyl-CoA synthetase long-chain family member 1)
- Cpt1a (carnitine palmitoyltransferase 1a, liver)
- Cpt2 (carnitine palmitoyltransferase 2)
- Echs1 (enoyl Coenzyme A hydratase, short chain, 1, mitochondrial)
- Gcdh (glutaryl-Coenzyme A dehydrogenase)
- Hadha (hydroxyacyl-CoA dehydrogenase trifunctional multienzyme complex subunit alpha)
- Hadhb (hydroxyacyl-CoA dehydrogenase trifunctional multienzyme complex subunit beta)
